Gene set: TG(22:2(13Z,16Z)/15:0/22:6(4Z,7Z,10Z,13Z,16Z,19Z))
Species: Homo sapiens
Database: Harmonizome dataset HMDB Metabolites of Enzymes
Link: http://www.hmdb.ca/metabolites/HMDB54359
Set type: metabolite
Association: protein-metabolite associations by manual literature curation
Measurement: association by literature curation

Genes (34):
- PNLIPRP2 (pancreatic lipase related protein 2 (gene/pseudogene))
- DGAT1 (diacylglycerol O-acyltransferase 1)
- MGLL (monoglyceride lipase)
- MTTP (microsomal triglyceride transfer protein)
- PNLIP (pancreatic lipase)
- CPT2 (carnitine palmitoyltransferase 2)
- APOA5 (apolipoprotein A5)
- LPL (lipoprotein lipase)
- CES1 (carboxylesterase 1)
- MOGAT1 (monoacylglycerol O-acyltransferase 1)
- APOE (apolipoprotein E)
- CEL (carboxyl ester lipase)
- MOGAT3 (monoacylglycerol O-acyltransferase 3)
- APOB (apolipoprotein B)
- LIPG (lipase G, endothelial type)
- LIPC (lipase C, hepatic type)
- CD36 (CD36 molecule (CD36 blood group))
- PLB1 (phospholipase B1)
- CPT1B (carnitine palmitoyltransferase 1B)
- LIPF (lipase F, gastric type)
- CETP (cholesteryl ester transfer protein)
- DGAT2 (diacylglycerol O-acyltransferase 2)
- LIPA (lipase A, lysosomal acid type)
- MOGAT2 (monoacylglycerol O-acyltransferase 2)
- APOA1 (apolipoprotein A1)
- P4HB (prolyl 4-hydroxylase subunit beta)
- PNLIPRP1 (pancreatic lipase related protein 1)
- APOA4 (apolipoprotein A4)
- PNPLA4 (patatin like domain 4, phospholipase and triacylglycerol lipase)
- APOC3 (apolipoprotein C3)
- CPT1A (carnitine palmitoyltransferase 1A)
- SLC27A1 (solute carrier family 27 member 1)
- PNPLA3 (patatin like domain 3, 1-acylglycerol-3-phosphate O-acyltransferase)
- LIPE (lipase E, hormone sensitive type)
